Organism: Sus scrofa
Source: TISSUES (Jensen lab), experiments channel; confidence from 1 to 5 (part 1 of 3)
Aspect: BrendaTissueOBO

Genes annotated directly: confidence 0, Array (3998):
GLI2 TCHP PRRC2B UBASH3B DNAJC13 CELA1 MICALL1 ZNF740 TRIM24 GSPT2 LIPG KYNU MIS18BP1 GRK4 OASL MREG LOC100624149 GMCL1 OR4K17 FBXO39 SCN9A C6H19orf33 AFG2B CACNA1E ZW10
VIPAS39 TMEM132C ZMYM5 ANKRD60 DNAJC15 EBP TARDBP GAREM1 LOC100513800 SLC17A5 NR5A1 TMEM143 MRPS18B GREM1 ZSWIM6 SP7 CFAP70 PTPN5 KCNA3 GGT5 GBE1 GLRB STRBP PNO1 RRM2
POLE UPRT USP6NL I3LM43_PIG UBA6 CAMSAP1 RIMBP2 WDR91 KIF20B ZC3HC1 ATXN7L3 PIGV CCDC107 TFAP2A LAMA3 GK5 LOC100519710 PDK4 KCNMB3 C3orf18 LDLRAD2 ANGPT2 OLFML1 TMEM230 CPT2
USP10 VWA1 STRIP1 MROH6 PCDH1 LBP DCBLD2 CYP39A1 MTMR14 CHRD ARID4A IL12A LOC100515042 NUP107 MTERF2 C19orf54 GON4L CNTNAP5 CPLX3 MMACHC FUBP3 C2orf88 UPTI PGAP3 DUSP5
BAALC PRM2 PLEKHG3 IGSF1 KCNJ15 RAP1GDS1 SLC3A1 CAMTA2 LOC100152206 CIDEA ZFAND2A MIR98 PPTC7 KPNA7 ANKS6 CERS6 PEF1 WFDC3 UCP3 PLCG2 SLC6A12 F1S1S3_PIG MMP11 ZNF646 MIR504
EIF4ENIF1 SLC26A2 FAM81A STX1A CCDC136 KATNA1 TSNAX ESCO1 RHBDF2 GALNT5 NIPAL4 MTOR CLDN19 PIK3R4 SEC11C DYNC2I2 LSM11 IL18BP MYCL PGM3 RNF114 SNX2 L3MBTL3 JADE1 LANCL1
PDYN ZFP30 DLX1 TBCB ANKRD29 ZNF582 LOC100517900 GPR176 CD44 SCO1 TFAM ZNF541 ISX TUBGCP5 NLRP7 ZNF76 PRF1 SNX25 TGM3 SYT13 CDX2 GGA3 ISOC2 SNRPD2 PANX1
LRFN2 RIPK3 LOC641352 PLEK2 CCNJ PAK3 SP6 C14H22orf15 H2AW GNLY PBXIP1 RAD18 PLPPR1 CXCL9 XPO4 RPF2 CARD14 GREB1L CREB3L4 C12orf29 STAG3 GUCA1A ITGA11 GNPAT RPAP3
TMCC2 KIF27 C9orf131 KLHL3 TINF2 DYRK3 PTH1R SDF2L1 RUVBL2 EGLN2 MGAT5B PRR35 NUP54 EGFL7 MAMDC4 VANGL2 ADAM11 DUSP13B ANKRD6 PDP2 FGF14 PRPS2 APOM ARHGAP6 CUX1
LOC100523076 LRFN3 SLC24A4 WDR12 EIF2B3 F1RYH2_PIG RAD51AP1 ARSJ NDUFAF1 TRIM26 ASXL1 SPPL2A SOAT1 CNTNAP1 PCGF3 ADRA2B ACSM5 SBF1 CCDC120 RPTOR SNUPN A0A287B8J8_PIG TBX19 SMARCD2 ATL1
LEMD3 WDR87 HEXIM1 MEGF8 ATP6V0A4 HOXB5 PKDCC REM2 EXOSC1 RNF151 ITPR3 HSD11B1L NELFB NELL2 SLC66A3 ADAM15 NUBP2 KISS1 FKBP1B NIT1 ENTPD5 PPP1R3A PRKCG SPTLC3 SNX20
ZNF804A ATG3 SCAF1 SP9 LOC100157785 RPS6KA2 TUFT1 RCC1L DOCK2 ABCG8 PRKAA2 MGME1 NEDD4 FAM25A MIR105-2 MYPOP EIF5B ASB8 ANKRD33B PHF1 AHSG PLIN3 ATL3 ARHGAP23 TSPAN5
LOC100521825 PLA2G1B IKBKB SOST ARHGDIB TBCE RPL27A C16orf58 SSTR1 CIBAR1 ZNF23 CCNJL ZNF326 GRIN3A BPIFA1 LOC100738642 CRTAP COP1 IL10RA LOC110259104 ENGASE CCNB1 ZNF831 RHCG SMC4
MATN1 TTC7A FOXB1 NR2E1 AR CD79B P2RY13 YLPM1 EPHX3 CBX8 MAN1C1 BORCS5 ME3 SCN3A SLC7A14 C11orf1 SOX21 ENPEP RNF121 RBM22 SMC1A COQ5 CYP2D6 FAM124A TCFL5
PCGF5 GGTA1 USP13 LY6H LOC100620339 ATP5ME LOC100525476 NDUFAF7 GPR87 POU2AF1 POLR1A LOC100151922 CLEC7A LOC100124654 IL1A PNPLA1 CEP20 SLC1A1 ELMOD3 DNAJC16 KMT2B SLC28A1 FOXI2 AKIRIN2 FSD1L
A0A5G2QG23_PIG CBX4 SFI1 TMEM178A OGFOD3 RENBP STK40 PPP2R5B UPF2 PHYHIP MAP3K21 DISP3 GGACT MTERF1 GADD45G COMTD1 SLC35F3 FERMT1 METTL6 RGS7 KBTBD3 TFEB PRDM5 TTC8 A0A5G2QKY7_PIG
MRPL46 NAA30 FAM185A KLHL33 SYNM MN1 TMEM108 YBX2 DNAH10 ZBTB37 MCM8 ESF1 TCERG1 RNF167 DENR BICD2 HIRIP3 TAB1 WDR54 EXTL2 MTX1 CDKAL1 NOLC1 ABRA GRHL2
MACROH2A2 NENF SRM FOXRED2 LRRK2 UGT1A6 PDIA2 TTI1 ZNF75D KPNA5 SERTAD1 HECA DUSP15 MIR9-1 DUSP26 TBATA LOC100512926 MTIF2 HNMT WNT5B TNS2 NLGN1 ATPAF2 TXLNG MYL2
THAP4 TMEM151A PLD4 CEP97 RHOU PHC1 KIF2C MAGEL2 NMRAL1 INS LOC100624109-2 TP53I13 WNT4 PLCXD3 CNTN6 WDFY4 CC2D1B NOL6 VWA5A SLC46A3 HTR1E RWDD4 NEU1 HNF1A CSRNP1
SPR ID3 MIR146B RAF1 HAT1 SLC49A3 NAGPA PRDM6 TSR2 ARHGAP20 SLA-DMB USB1 TOR4A HYKK PALS1 CCDC191 GABRB2 RAD54L2 PANK1 CRYBG1 C14H8orf74 RMC1 MTFP1 DCUN1D5 ADGRG2
JPH2 QPCTL KCND3 SLC5A1 SLC25A37 DUOXA1 NRBF2 HNRNPAB ADPGK PALM2AKAP2 CTCFL SETD1B PPP1R16B CELSR3 SBSPON SFT2D2 CD48 FAM177B MTFR2 NPTXR WIPI1 NUAK2 A0A5G2RFA1_PIG DDX47 IL1RAPL2
SYP TPT1 ZNRF2 SCNN1D GPC4 BTG3 PTCRA CHD5 GSTK1 TTLL12 ADAMTS3 MIR205 HACL1 PLEKHM2 FRS3 TSFM TMEM222 MRPL35 ssc-miR-2366 MRAP2 ITIH1 RRS1 PSMB9 SHROOM2 METRNL
GALNT18 STOML2 B4GALT3 YOD1 REV1 HSPB9 ZNF839 DCBLD1 GDF9 GTF3C6 ECHS1 CCDC148 GPR68 CST7 PIANP ABL2 NDUFAF3 ATF3 TIGAR SLC1A2 EML5 GGNBP2 TINAGL1 DPM2 CNIH3
LRRIQ1 CDC34 SLC20A2 WFIKKN2 MIR218-1 LOC102165149 GALK1 MCU ANGEL2 ZEB1 SUSD3 TCEAL1 C1orf112 OR6P1 ZNF184 ALKBH8 KNDC1 TMEM131L CXCR4 WDHD1 RAP1GAP DMRT1 SEC16B AQP4 IL2RG
LOC100738739 HENMT1 NAA38 MYO1G THAP5 KCNK15 NUDCD3 IGF2BP1 PCLAF PLIN2 TIMM21 HPD PHF8 LOC100514671 LRRC32 SECISBP2 KIF5A UBTF GUSB RAB11FIP4 ELAVL3 TOX ALPK2 THBS3 COL21A1
CARS2 POMT2 UGGT2 STS-2 MORC3 APOBEC3B ZNF34 SLC22A23 TCTN3 ZNF274 ARMH4 SLC25A25 ERBB2 KAT8 SLC33A1 SSRP1 MAST2 CHDH ZNF45 BANP DNAH9 TFCP2L1 DSTYK DDX55 WDR35
TYRO3 PIKFYVE GPR15 KRT82 LMNB2 SGSM3 BTC SMN1 ACACB ADI1 LOC100302368 ELOVL6 TRAF7 TTC24 KDM8 LOC100514282 MCM4 FOXL1 ZDHHC1 KLHL13 LOC100153925 MDK ATP5MK EDDM3B SETDB1
RBM23 BET1 F1RHG2_PIG MYO1B PXDN GATM PRXL2B UNC13B EED FBXO4 PWWP3A CYP2C293 CCL11 FOLH1B LOC100516039 HPS5 WDR75 MTHFD1L GARIN5A F1RF63_PIG BOLA3 SGCG SLC45A4 MAGEF1 TP53BP2
PIGZ GLI4 ITGB1BP2 ZNF572 MAP7D1 SLC68A1 ID1 UBE2O NKX3-1 PTK7 LRRC4 CACNA1I CCDC90B TRIM13 ELK4 MAFK FGF8 TMEM63A DGKA GDAP1 CA12 OCIAD2 ITGA5 FYB2 CLIP2
HMX3 SLC15A2 THAP3 ITIH4 MASP1 SLC35E4 RCBTB2 MAT2B TLR8 TEX44 TMTC4 SLC9A7 DDX42 CACNA2D2 CCDC102A TIMM10B METAP1D HAND1 IZUMO2 GOPC OSBPL5 LRFN1 INHBA KPTN LDLRAD4
DHX29 LOC100512174 VIT TAF1B ASXL3 ISM2 POLL GPR19 ZBTB2 SNAP29 GDF2 SIRT5 SYTL1 SRPK2 NOPCHAP1 SDCCAG8 LZIC SEMA6A ANGPT1 ELMOD2 TRIM65 RBM17 TBC1D15 VEGFC PPP2R2C
GCA MAB21L2 A0A5G2R9S5_PIG TNNC1 SPRY2 ANKRD13B OGG1 TMEM26 EEF2K SLC52A2 MAP6 CDR2L MDGA2 DDX18 SELENOT SLX4 MON1A HSD17B1 HEATR1 FMN2 PRXL2C LYPLA2 ZNF26 CCNQ TREX2
LOC100737988 RTCA KCNJ11 CARD19 TRIM15 DYNC1I2 ADRA1B KLHL35 SGTB SLC2A7 RCCD1 MORN2 KCNC4 LOC106510297 ATP1B4 ZNF438 RNF141 CFP CTDP1 MTRR EXPH5 ZNF449 FRMD3 ING1 HMCES
H2AC1 ESPNL TMEM116 SGF29 NTN4 LOC100736569 S100A14 P4HA2 VRK1 DYRK2 MIR362 DCAF12 GPATCH2 B4GAT1 SLC38A10 PPM1M SLC9B2 NRL TMEM8B KATNIP LOC100513362 ARSB ACOT7 GFRA2 KLHL2
RBM14 GABBR2 PITRM1 KRT72 NUDT17 TRIM72 SEC61G ITGA8 METTL24 KLK1 A0A287AW63_PIG ZFHX2 KCNMB2 S100A2 SH2D4B FKBP3 RANBP3 INTS7 CDH16 MAP1A IMP4 RPUSD1 C2CD2L SLC26A5 IZUMO3
C11orf54 KIAA0408 TRIO DGKZ THG1L IPO8 VRK3 HS3ST3A1 IFN-DELTA-5 SLC47A2 CATSPERT HSF2BP SLC25A40 BACC1 RNF122 HAVCR1 MAP3K14 ME1 LITAF LOC100620277 SHISA2 MRPL12 RPS19 CLCN1 GRID1
PFKFB1 SMUG1 SLC17A7 KLF1 ZNF711 UNC5A TIPIN ONECUT2 CPNE5 LGI4 PPM1J BCDIN3D HYAL2 DTX3L AGAP3 PLD1 PCED1A DBNDD1 CERKL DDN RANGRF FKBP7 PICK1 HMOX2 CTNNBL1
LOC100738083 TMEM151B LHX4 MICAL1 TBX20 HIVEP1 RNF182 GFI1B ANKRD42 ISG20L2 TDRD1 WBP2 FXYD2 ATP6V1D HCN1 AVPR2 TRPV5 CDKN3 POLR1H NECAP2 PRKN BRIX1 MYO7A C2orf73 CDH24
MED10 NCLN GPD2 CAMK1 DARS1 IL22RA1 LOC100516631 IRGQ NDUFS6 NEK6 ENTREP2 ARPC3 HS6ST3 PARD6G SPRY4 CAVIN4 UBE2B TNNI1 IFT57 GPR173 VGLL4 DHX36 MARK1 LOC100522263 IKBKG
CLPTM1L SLC27A3 MOB3C ARL11 CITED4 CIAPIN1 PI15 LOC100523913 AS3MT FTH1 CDYL GRIP1 NHERF1 EIF2AK1 TSPO2 RAB26 RANBP17 GNL1 ASNSD1 GFM1 SLC30A8 GOLGA2 CAND2 ZNF48 EGFLAM
FBXO25 FUT1 BCOR LOC100525053 POLE3 LOC100737069 NOL4 AQP9 OPA1 FKBP4 SCIN POLDIP2 HEMK1 TSR3 TBC1D1 FLT3 LRP8 SNX14 TEC ASNS ECD FITM1 SRSF12 SORCS3 KCNJ6
CHM TMEM35A FBXL6 CALCR SPRYD4 SPATA2L MRPS11 RPRD1A ZBTB1 DAZAP1 NDUFS5 ERCC8 LOC100519177 DPF1 LOXL2 RINL BZW2 TCTN2 CDCA7L CXXC1 TIMM29 ZPR1 PLEKHS1 MYL3 SIRT1
RBM4B VIPR2 ANXA9 MED7 TRMT10B PPP3R1 MMP9 SLC25A16 CLCN5 A0A5G2QZ01_PIG MRPS2 P2RX6 KCNIP1 MTFR1 RIPOR2 A0A287B5P1_PIG ADGRF1 SLC4A1AP TMEM255B HSPBAP1 RRN3 ZNF451 RBM7 RRAGD RCBTB1
LRFN5 SDAD1 TMEM158 TTL PGAM5 TRPM6 NHSL3 SLC30A4 B3GALT2 PYROXD1 LRRFIP2 NSL1 KIF3B MTHFD2 REXO5 SLC35B2 RNF5 SMYD5 ASPN RUBCNL ASCL4 RTN4IP1 LOC100520313 SLC32A1 SERAC1
ARGLU1 SHROOM3 CROT DVL1 MPLKIP PPP1R10 HNF1B VDR FAM161A ZMAT5 LAMP1 HCLS1 GARS1 BMP2K PTPRJ FNDC5 CHADL TTC4 RAB13 LMNA RAB11FIP5 AGAP2 SACK1F IGSF21 NTN3
CHMP6 EXOSC3 TMEM114 SDR42E1 PRICKLE3 IFIT2 MIR411 MIR95 MDFI L3MBTL2 LDHD LOC106504191 LOC100738412 TJP2 BRINP2 C1QL3 NUP42 TMEM198 SCN7A RNF125 ANAPC10 STK16 MIR551A MPP7 CCR10
SIDT1 SYMPK MPZL2 TBX4 CASP3 NUDT5 PKP2 NUB1 XRCC5 IMPDH1 SLC35F6 MNMIP1 CCDC15 DUSP19 GPT ANAPC7 CDKN2C RXFP1 TAX1BP3 PTGFR HDAC2 EPHA8 MIR484 SPATA17 PBX3
BMPER TARBP2 CCDC69 CLEC11A WRAP73 MFAP3L NSRP1 CDH12 B3GAT2 MESP1 MAP3K8 SLC12A9 AMMECR1 TIAM1 SVOP GSTZ1 VASH2 TMEM160 DUS1L DTNBP1 JAG2 ZNF674 ZNF697 CD1.1 NCBP2
PLAA ELAPOR2 REPIN1 MIR429 SLC37A1 XRRA1 LMF1 CEP170B ID4 ADARB1 MANF LHFPL7 SUPT6H TCF21 FRMD1 ARHGEF7 CIDEB PTPRZ1 SMPD1 PMEPA1 OSBPL10 PRDM10 DFFB ITFG2 DUSP28
SOD2 CLASRP HELB MINAR1 ESAM KIF1A LHFPL1 GABRA3 HLX GTPBP4 SCN4B PKD2L1 NFATC2IP TRMT2B SIX6 OBP2B EIF3M TNFRSF1A NDUFB4 PLEKHA2 RTRAF DUOX1 QPCT SEC31B CMTR2
CHCHD5 GJD4 RAMP1 DNAJC14 ZNF268 PROX1 POU3F4 CEP57 RACGAP1 MMAB AFG1L NKX2-4 GRTP1 FGGY TRAPPC12 PRPSAP1 ANKRD22 LOC100520992 TRMT13 SUMO3 UBQLN4 PFKFB4 COPS9 NDUFB11 CFAP58
LY75 PIPOX LMLN LRP12 LOC100622424 CASP8AP2 INO80E NIT2 LIF ZC3H4 AKT1S1 ASAP2 RNF26 FRMPD1 COMMD6 SLC25A32 PSMD8 RHOBTB3 GSTO1 EVL PRIM1 SPTB ABLIM2 IAH1 RABGGTA
MIR29C MIR181C TTC29 POU6F2 CDKL2 USP47 SYNDIG1L PEX13 ARHGEF15 RAX IL34 MC3R SGK3 TOR2A NPFF MOB4 TMOD2 CCDC137 KCNU1 LOC106507488 CGREF1 REXO1 FCSK RMDN3 UBXN2A
SGSM2 AIFM3 PRSS36 MKRN2 BLVRA C11orf80 SDR39U1 K7GLM8_PIG LOC100518052 CEP76 LOC110259265 GALNT16 UNCX KCTD17 FCGBP LOC100520342 TRAF4 LTN1 TMEM52 SLC41A2 KMT2D DLL4 EXOSC4 LOC100513259 NSUN7
UBE2G2 LOC100157987 IQSEC3 GRIP2 NKIRAS1 ARHGAP25 WNT3 PGM2 AASS BTBD17 GPATCH4 NACC1 CARNMT1 HMGCL POLB FOXD4 NYAP2 LOC100152475 IL33 TLN2 HDAC11 VPS52 VPS13A MSANTD3-TMEFF1 XPNPEP2
SH3BP5L OTC C4H8orf33 TBC1D2B CALY PNPLA4 PXYLP1 GAST ACSS2 RNLS TNFRSF4 ORC3 CENPC LPCAT1 IL21R ADRB1 FNDC4 NR2C1 F1RYF6_PIG TM2D2 LGALS4 ULK2 NOS1AP PPP1R13L MCRS1
KRT25 SCML2 KCNT2 RBKS OLFM3 COMMD2 THOC6 SNX11 LOC100153093 A0A287BI91_PIG SLC35A1 BRPF3 HSDL1 PSMG4 SUGP2 VXN GRM7 EIF4E2 PRSS56 I3LA07_PIG SNRPE DBNL NEFH ARHGEF5 KIAA0754
ERN1 WDR76 DTX3 PPAT RAP2C OR4K2 DNAH12 LOC100513557 PPEF2 SFSWAP KBTBD7 CDKN2AIP SLC1A5 LOC100156995 ATAD2 ODAD4 TSPO PRDM12 MMP7 PPP6R1 GPR75 RIPK4 A0A287BGX5_PIG TFIP11 FHIP2B
NOS2 TAMM41 MLX DIO3 AKAP10 SLC25A20 ETFRF1 ERICH1 POFUT2 LTBR ST8SIA1 ADAM10 COG2 GFOD1 PPP2R5A C12H17orf75 TUSC1 MMP24 WDR25 TLE1 RBM18 TTF2 OMA1 MMP1 FILIP1L
ME2 CARMIL1 CFTR TMEM100 PITPNM2 SLC19A2 LRRN2 PWP2 ANP32E IL11RA GPRC6A C11orf53 ZSCAN12 FES FGR CD247 PYM1 NKX1-2 SIX1 OTULINL OTOS CD248 B4GALT2 NDRG2 TUBB2B
IFRD2 MIR100 SCLT1 MAGEB18 GNB1L RPL22 BPIFB2 KLHDC2 ATXN2L FAM76B CDC42BPB PPP1R3G DEFB1 ZMAT1 CDCP1 F1S1H9_PIG DOCK3 ZWILCH SEMA6C SYN1 AATF CSF3 RPA1 VSIG10L HROB
MOXD1 SNX18 F1RI37_PIG GHDC GMPR2 ROR2 PENK PCMT1 EEIG2 URM1 DOP1B LOC100157508 STK24 LOC100513011 INTS1 MTMR11 ZNF787 NSUN2 BIN3 NR1H2 CCNC ZBTB26 HOXB2 SIRT7 PKNOX2
EPHA2 ROBO4 CUEDC1 LRRC49 RPS6KA1 AGTR1 NCAPD2 ssc-miR-28-5p ATP8B1 BID LDLRAD3 CLEC2B ACOT9 TEX2 TATDN1 SPNS3 KCTD6 TANGO2 VSX2 TMEM266 LOC100155138 IFT56 MRPS35 GC NECTIN1
CXCR6 CMTR1 LCN6 IZUMO1R MTM1 WDCP SSU72 PRSS16 TMEM234 APH1B PAQR4 ADAP2 GPHB5 PHF10 A0A287BQ31_PIG CILP FOXA2 SMPDL3B ARL1 KRTCAP3 NME6 EFCAB12 AKT2 SLC16A10 TLNRD1
GPR83 SNCA CNR1 QRFP FBXW8 CTNNBIP1 RITA1 ZNF684 CACNG5 ZFAT AP1S1 MIR652 CACNG1 RWDD3 POP4 SNRPA1 PDIA5 STAMBP MVP TRIM14 AMDHD1 TNK2 ORAI1 GRIN2A PFDN6
TLR9 RUSC1 CDON DNAJB4 HID1 CCDC14 A0A5G2QZE0_PIG FAM89A PABIR2 LOC100154723 CASP10 XPO5 PLCL1 RPL3 CDK3 LRP3 CHD1 TRIT1 LETM2 UFC1 RLF MYOZ2 CDK8 LOC110258217 USP54
ABCC10 ZMYND10 RNF20 NKX2-8 TMEM128 FAM110B TMED5 ATOH8 PEX6 ANKRD11 THUMPD2 PFKFB2 SEC22A INF2 SLC45A1 TP53 MLST8 PDE11A SMG6 TRNAU1AP CCDC74B TPK1 MAIP1 GLRX3 SPAG5
PPIH GTF3C4 DPH1 A0A287ALR0_PIG RCHY1 DET1 RFK STARD10 IGDCC4 REEP1 DNAJC2 HAO2 VENTX LOC110258900 SCG3 VANGL1 MIR615 MRE11 PCSK9 RPL35 ZNF648 DYNLT3 MCUR1 OSGEPL1 PALS2
INTS5 LOC100524508 GMPR NPL DYM SRRD PARP11 CLDN8 PROK1 TDRKH CDC25A TRIM68 WFDC1 CCL24 TRAF3 PLCG1 SEPTIN3 VARS2 MDGA1 SRPK3 KCNC1 SLC6A4 SLC25A34 ZNF276 NHSL2
CADPS2 ACYP1 ICE2 LOC100155823 TBPL1 PLK1 SNF8 PLCD3 FAM117A UIMC1 ADAT2 LIN7B HCST GSKIP NHLH2 VPS18 GCC1 RGP1 CEP131 CCNK SPINK4 RGCC SLC52A3 TMEM203 EXOSC2
MEPCE ERO1A SLC44A5 CRACR2A ITGB6 PXDC1 LOC100522401 ZDHHC15 A0A287AP59_PIG MMGT1 COL4A5 ZNF7 PNPLA8 TLL2 LRRC73 PHF7 PM20D2 LOC110255204 FIGLA SLC13A4 GXYLT2 MS4A12 CPLX4 RFC5 NELFA
OAZ2 LAPTM5 NARS2 ARMC1 IGF2BP3 FAM53C EIF2S1 LHCGR TTC9B CUL2 RPP30 HECTD4 CLCA2 LOC110255374 MRPS31 CDC40 LACTBL1 RAB25 FHL2 CCDC126 CNKSR1 CCDC188 ZNF655 GTF3C3 RDH14
NPY1R ILKAP BEND4 ACADS PAPPA2 SLC26A6 FKBPL ZDHHC18 SCN2B LRRC18 TLL1 ATXN7L2 PPFIBP2 DNAJA3 ZNF2 SMURF1 CCDC177 DOK1 LOC100523310 TRIM4 MAGOHB PSMC6 AP4B1 TTBK2 STC2
PDE10A MAP3K13 CCDC66 SH3GL3 ZNF777 RRM2B ARID3B LIMS2 UTP20 TEAD3 DACT1 PFDN4 IFI35 TLDC2 MGARP BOK GJA5 PBDC1 TUBGCP6 UFM1 AP1G2 PIM1 CRLS1 LOC110258963 POLR1F
DHCR7 ELL DNALI1 LMX1A TMPRSS6 GLDC ARHGEF11 FAM78B SNPH A0A5G2RDH0_PIG CYP11A1 N4BP3 INTS8 TYMS CXXC5 RMDN2 NXT1 EFCAB7 MFAP3 BAZ1A KLHDC4 PDE6C DNAJB12 VPS11 MBD6
SERPINA3-2 ZNF79 FGFR3 RAB38 BICRA ACAD10 B3GLCT TLE3 PSD3 MARCHF8 ADNP2 LEF1 CBY2 TRAPPC11 DECR2 MARVELD3 TMEM139 POLR3F BCL7B TST PCGF1 MTA2 RBM42 SLC9A2 UROD
CAMSAP2 BCKDHB CNTROB TRAPPC13 ENTR1 TRIM62 TPX2 PKLR KANSL2 TNXB USP1 RABGAP1L ANKZF1 HYOU1 TIMM22 STK32C BLTP3B PPP2R3A C2CD2 SEC61B ST6GALNAC6 ARSG ISM1 DCLRE1B TXNRD2
CRY1 RPS23 GTSF1 ST8SIA2 STYX PAQR3 ZNF205 CRYBB2 WIPF3 BOLA1 SPINT1 PAK1IP1 FA2H CD200R1 MANSC4 TSPAN6 FZD3 ALG14 LUC7L BAX LOC110258855 CSNK1G2 IRF2BP1 RAD52 SYT14
THEMIS2 ATCAY TMEM204 GON7 EXOG TTLL7 C15orf48 TIPE3 SLAIN1 SOX11 RAB34 TRUB2 STEAP4 SCRT1 ERCC6L2 SLTM C6H19orf18 CYREN ZNF277 ETV3 CLN8 F1S9H7_PIG MYO16 OTX1 GRHPR
C2CD3 ATIC WNT5A ACBD5 C12orf65 STRN4 LOC110259006 LOC100524016 CERT1 ACAT1 GPATCH1 APOO RAB29 LCP2 KAZALD1 NETO1 SH3GLB2 LOC102165484 NPAS3 LNP1 KCTD11 CX3CR1 MYH7 ASAH2 TRIB1
GNG14 SLC38A4 COPS5 ZNF235 PARVB CDK15 CD200 CADM4 RASA2 GATAD1 UPK2 L2HGDH TTYH1 TFR2 BCL11A CLK3 ssc-miR-19b GPR183 SEMA5B LOC100737113 RIMKLB SLC25A47 HJV LOC100515551 PRMT8
PRDM15 GATA5 NDUFB9 ACP6 LOC100625810 CFAP20 UTP14A RWDD1 SERPINB8 APPL2 FLYWCH1 FOXA3 MR1 MGAT4C SMC2 DONSON SRXN1 CNST PCNP WDR11 HMX1 PLLP MTERF3 USP36 NR2C2AP
RPAP1 SNED1 DNAJC21 R3HCC1L F1RNR1_PIG NUP188 SLC25A53 RAD51B ZNF428 SPACA4 DNAJC17 UCK1 SIRPB2 ING3 SPOCK1 TMEM178B DZIP1 RAB3D TMUB2 FMO2 SLC25A24 MPI ZNF250 TACR3 PRDX4
EVC TRIM21 OBI1 TCAP PRPH ZNF335 SESN2 ANKMY2 SCUBE3 MYBBP1A VPREB1 GAS2 PPL ADCY3 TMEM130 PPP6R2 SLC6A2 ZNF395 CYP7B1 FBXL16 SLC18B1 SLC35D3 MEDAG POLI PRR15
A0A287BHN8_PIG PLIN4 STXBP6 FAM117B NRIP3 MASTL ABCG1 HOXC13 CWC22 CFAP157 STIM2 PARD6B ACOX3 ATG9B NUDT13 ANKS1A OR10A4 ZNF174 BCCIP HS3ST5 PWP1 GRIK3 GATA4 A0A286ZW56_PIG ITGB3
LOC100525729 ZFP92 CCL21 PRLR DYNC2I1 NCOA7 TRPC3 FBXO22 MED25 KIF26B ARHGEF25 FBXO17 C1RL EAF2 SLC10A2 STK26 FAM20C TBC1D14 ROBO2 TAF12 MOV10 CCDC24 TTI2 PPP6R3 STEAP3
DERL3 FLVCR1 HSPA14 TIMM8B A0A287ATV8_PIG SLC16A14 TTC5 RGSL1 MRM3 PSEN2 NEK1 FBXO7 TCF15 CELF1 ARL4A CUTC RIPPLY1 MYF6 PSMD6 MEIS2 RAB11FIP1 NME2 LOC100736743 ARAP2 SLC4A11
BUD23 C5orf30 TACO1 COL19A1 SOCS7 SLC12A5 JMJD6 DBH ITIH2 BAP1 LOC100624226 STK32A MEMO1 KCNH2 LOC100624086 POLR3C TIPRL ADORA3 SEL1L3 MSMB TERF2IP CAPG TEX14 MMD TGS1
INTS2 ZNF641 SRP54 TMEM101 PPIL1 TRIM27 ETV1 ELP1 A0A5G2RGZ8_PIG NLRC3 ADPRS I3LQ36_PIG LOC100153913 ATP10A LCORL NPM3 EDAR HMBS EID1 TSC2 MID2 ADAP1 KIAA1958 KIAA2012 SF3B6
FBXL18 DYNC1LI1 LOC100158011 SRGAP1 DOK2 TMEM239 KCTD7 SLC34A2 FST SH3BGR WHRN GPR108 PHF14 WDR46 SOCS6 RINT1 DCX STX18 NCAPD3 C5H22orf23 CELA2 WWC2 EML3 BCAP31 TAF1A
GSS KCNJ14 SLC12A7 SPCS1 PIF1 CASS4 ARL2BP USF2 LOC100513863 HSD17B7 ANKS3 SLC24A3 SCCPDH GLA BAIAP2L1 MICU3 TMC3 C3orf67 LOC100520991 NT5DC3 SUGCT TNS4 STX6 HEXIM2 ASB3
TLK2 RGS10 RHBDF1 TCF23 FAM149B1 LOC100518301 TACSTD2 PODN PCSK2 AK8 RFWD3 PHYKPL GABPB2 CELF6 ABCB10 HIBCH ALG6 POLR2H HEATR6 ACAN ADGRA1 GABRQ ARL4D TSTD1 HTT
POMT1 TRIM10 NDUFB1 HMGA2 DDRGK1 CYP1A1 SLC28A3 SLC25A33 DMAP1 ZC3H12C BAG4 GMNN PLS1 CHMP4C TRIM3 SPATA20 HECTD3 PLPP7 PRKD2 COPS8 CNDP1 DNPEP FXN CACNG6 PREB
NCALD SERTAD4 TAF8 QRFPR SRP68 LOC100524873 USP28 INSYN2A MYD88 CHD1L SLC5A4 TMEM40 LOC100739490 FAM178B BMI1 DUSP16 GOLT1B SLC35E2 IFFO1 IL15 ARHGAP28 SASH3 ARID1B ELMOD1 LOC100522130
MSI1 STRADA TNFRSF17 AP4S1 TBC1D12 SOWAHB SUN1 EXOC3L2 CAMK2N1 THAP7 GOLGB1 OR51C1P ATP6V1C1 SFT2D3 RUFY4 ARRDC3 DPP3 ZNF81 DENND2A SFXN2 STARD13 GGH HERC6 SPRY3 CELF3
NPAT NCKAP1L C17orf67 DUSP2 MRPL19 DISP2 SLC4A10 WDR26 RPS27A ADAM8 UBE3A SLC45A3 SHE LPCAT2 GASK1B PAMR1 PLD2 TDP2 PCSK4 CMPK2 NR4A2 EFNA5 SETDB2 MX2 SKOR2
GTF2H2C NFX1 BICD1 TRHDE PTPN7 PLA1A GTF2B CPEB1 F1RN91_PIG ERICH3 TMEM79 CEP104 SCUBE2 ENOX2 TMEM196 CMTM5 RFC1 HINT3 CMAH SUSD4 ZNF18 DLD DEFB114 TMEM150C ADGRG5
LOXL4 IL4R TSPAN13 KTI12 PRPF39 LOC100516817 CCDC180 PKP1 NEURL4 TAS2R9 USP19 RASA3 LNX2 PTPN3 MIR187 ANLN DHFR ST6GALNAC5 ARMC7 PFKM GLTPD2 SLC2A13 TBC1D17 KTN1 CCDC185
NEXN BBS12 E2F5 TSTD2 C15orf39 ALDH1A3 LOC106506400 XYLB EDARADD RBFOX2 LOC110259001 DCAF11 ZNF770 PSMB7 FOXJ1 CD8A MCTP2 IGSF11 TRAPPC2B F1SUX2_PIG TUBGCP4 DNAJC12 CALHM2 DDX21 EMILIN2
LOC100514986 ALG5 A0A5G2QIM0_PIG TNFSF15 TEFM MTCL1 CDIP1 CEP290 MRPL50 SPATA3 SMAD7 GRIK2 OR5C1 NCF1 ASL SCIMP SRD5A1 CHST12 SNRNP48 ZBTB8A SLC39A8 RLN2 SLC5A7 POLR3GL BCO1
KLHL8 SAMSN1 TPRG1L ZNF25 KRT18 LHX8 OR6K6 TCP11L2 DYSF OTULIN A1CF CRTC2 SPAG8 KIFC3 RNPEPL1 PRPF4 PRKRA SHISAL1 LIMK1 CES3 MTPAP DMRTA2 TMEM200A HSF2 TRMT9B
TUBGCP2 BARD1 CCDC33 LOC110258087 NEFM LYN CHCHD10 MAN2C1 NUDT16 FOS ALOX15B RSAD1 TAF6L LRRC38 IFT88 PPP1R3B DALRD3 RHCE FBXO24 PNLIP CAMKK1 RANBP6 TXNRD3 KRT75 PPFIA2
NEDD8 FYB1 PRSS55 TNNT2 ARK2C GPR37L1 KLHL4 IKBKE CPSF4 CHN1 SEMA4F ABCA6 SNRPG NOC3L INTS4 NPTX2 PDZD11 ARHGAP24 RARG LOC100515044 EMILIN3 MICALL2 GORAB BLTP2 HACD4
LMBR1L PELP1 PLA2G6 MEIS3 LOC106504545 C2orf72 CDC14A CSF2 MYOM1 ZSWIM5 GATA2 WNT7A RUNX1 CDK11 ABTB3 GNA14 RNF214 CYB5R3 WRAP53 NCKIPSD MCF2 MRPL22 LOC100156062 ARL10 SH2D6
DHX30 PKN3 NUP133 WDR45 EMC8 SLC5A6 AKAP7 PIEZO2 RSPH14 PEX14 KIF24 SLFNL1 SERINC2 POGLUT1 NAA16 RFTN1 TMEM45B NEXMIF C5orf34 RASSF4 SEMA3F MAGI1 CEP41 CPSF2 VKORC1L1
MAB21L1 LNPK CUL4B ZNF662 SLC25A21 CBLN4 INMT LOC100154323 HIGD1A C6orf62 MINDY4 GNG13 SMS IFI44 CACNB1 SACK1B GP2 ILDR2 NMUR1 FOXI1 ZNF287 EIF2B2 GAREM2 OSGIN2 IRAK1BP1
CDK1 AURKB SPSB3 TEX9 E2F6 MIB2 ODF2L MKS1 ssc-miR-296-5p ALDH1A2 RPL10L SLC6A14 TMEM201 TBC1D8 GDAP2 CYTIP HRC ART4 SAMD14 NANOS1 RPH3A RELL1 SLC16A13 KLHDC9 KIAA2013
ZNF143 MIR196A-2 CRYGN RCL1 FAM193A FBLL1 VPS26C NEUROD4 TRAIP WDR4 TRIM35 WASF3 GPR158 AXIN2 EML2 ASTE1 CLCC1 LOC100156142 MYCN TTC23 TUFM FAIM HOXA2 PDZRN3 C12orf49
A0A5G2QE41_PIG CECR2 PARS2 CD72 HP DLEU7 F1SSN1_PIG PVRIG F13A1 BST1 CYP2W1 CRYZL1 IL25 TMLHE CD300LG ssc-miR-708-5p UTP18 SORD LYPD3 RAB4A CFAP184 SEC14L5 GSTCD LOC100525471 CDC42SE1
AP1AR TADA1 ASPHD2 KDM3A MDN1 MRPL43 OR10Z1 FFAR1 INKA2 DSCAM UBTD1 SIGLEC5 LYSMD4 ZNG1 FGF21 MSL1 C1H15orf61 PLAUR EFNB2 CDC37L1 AK2 XRCC3 DOCK10 SYNGR3 APAF1
PLXND1 LOC110256581 LOC100154959 F2RL2 RPL38 ANAPC11 COLGALT2 PPM1G LYPD1 SLCO2B1 NMT2 GSX2 HEY2 CHORDC1 NCKAP5 ZMPSTE24 TCEA1 TMEM54 FBP2 TAF4B VPS37D TATDN3 NTF4 NPHP3 SPATA6
COL15A1 LRRC24 CD22 HK3 AKR7A2 SNTB1 CSK NKAP CEACAM16 ISCA2 CD69 PACC1 BCO2 ARHGAP45 HOXA4 TPST2 CCT8L2 SSR4 PRSS12 TBC1D22B MYC DZIP3 PIN1 SUGT1 EIF2D
ECHDC3 SAE1 A0A5G2R693_PIG DCPS ZNF281 CSGALNACT1 POF1B F1RQ46_PIG PPP1R8 NPHP1 LZTR1 TASOR2 LOC100737816 FAM181B URB2 SMARCD3 ATP4B KCNK17 FREM2 GTF3A MIRLET7A-1 ACTRT2 EYS STX12 HNRNPLL
SPART DGAT1 POLR2J MINDY3 RSRC1 SH2B1 A0A287BDN8_PIG LRRN3 NUDC IGFALS CASP9 B3GAT1 PLAAT3 PHLDA2 GJD2 RRAGC SLC39A12 NSMCE4A EPB41L5 AEN PPP5C PTCHD1 IMMP2L DIPK2A HLTF
FAAH CNGA2 RARS2 NR2E3 CCNG2 PHLPP2 RBM19 EVI5 CENPK CCAR2 LETM1 MCEE MED24 SLC35F2 SPATA13 TRAPPC2L FAM120B MLN IQUB LSM14A I3LFU3_PIG PARVG C2orf76 TESK2 CEP126
FZD6 CTRL PRSS53 IFT38 LYRM1 RALGPS1 GZMM PHTF1 ACE PROX2 STIP1 SGCZ COMMD8 L1CAM HOMER2 TMEM106A APOOL PPEF1 SLC29A4 DDX23 EBF2 SYNC FAM131C HOXA13 DAP3
PRMT7 SERPINA1 MARVELD2 MCAM ZKSCAN4 EEF2KMT LOC100514009 BCORL1 FRMD8 TRAF5 LOC100517129 NPTX1 PRRT2 AKAP17B FCRLA ABCA3 ELOVL1 NME3 ESS2 EFR3B GNPDA2 ZC3H12B RBM12B LOC110255232 PTRH2
I3LN83_PIG IGSF9B ALKBH2 PTPRU SMIM19 RILPL2 AAAS LOC100155759 ACSF2 MRPS34 TMEM243 NIN MLANA STX3 RPS15 KIF17 SIRAL2 EXD3 COL26A1 TDG BPHL SLC1A7 HEYL MCCD1 NAGA
F1RWE6_PIG TLR5 HPSE2 JPH4 NPSR1 RAB3IP NSD2 MVK SUV39H1 ADAMTS19 TBX18 CLDN18 AMDHD2 CLDN14 SHPRH EDN1 ST6GALNAC4 DIPK2B DIPK1C PYROXD2 ENPP5 RBBP9 PTPN23 SYNJ1 NDUFA5
VTI1B SLC22A6 ZFP1 CACNB3 AMER1 STK33 UPB1 RALGPS2 LOC110255360 ERBB3 APEH HCRT ATP6V1B1 OXSM IFFO2 SART3 MSX1 VPS54 DDX10 PKD1 P2RY14 REG4 DNAJC18 ALKBH4 ZNF346
GPT2 ESRRB TENT5B SLC5A2 WASHC1 YDJC GTF3C5 SELENOO LOC100158167 GPC2 DCTN2 METTL25B BRMS1L DIS3L EVI5L TOPORS DNAJC6 ADK C4orf46 DHX40 MCRIP2 ALDH16A1 MACO1 INTS6L ZNF185
LOC100622780 CEBPG CYP2B6B REL FCAMR OSR1 METTL1 PIDD1 SEPHS1 EFCAB6 DMXL1 ODR4 TBC1D32 EDA UFSP2 NAGLU ROGDI ABCA7 PRRG2 RSPO2 CLMB MAST4 P3H3 ABHD1 TBCCD1
RASSF1 USP11 ART1 C9orf72 DOLK FANCG BCAM C3H2orf42 TGDS SLC35H1 OXNAD1 MOK ACADL KAT2A ZNF182 PIP4K2C VCPIP1 RAB19 FEZ1 RARS1 SLC35F5 SAMD5 POGLUT3 A1BG CPNE4
A0A5G2QGQ9_PIG FUT2 PSD NEBL DIRAS3 ATP10B RNF40 VPS33A CENPV MID1IP1 CACNA1D ATG4C TOMM20L DSG2 TMEM145 ZNF687 C1GALT1C1 STRA8 EDC3 FAABTP CYP21A1 IVL ITGB4 ACKR2 NGFR
LSR CA13 BDKRB2 DUSP3 MEST RAB3B PSMC2 BNIP1 RTF2 RFX5 TRAF2 SENP2 FAM199X PFDN2 VWA2 DNAL1 CNKSR2 OGDHL TNFRSF19 PLEKHG5 LOC100153240 TMEM44 NFKBIE COX7A2 PLAG1
TDRD3 BLZF1 SMPDL3A FHIP1B LOC110260678 F1SER8_PIG ALG2 PADI2 PDAP1 NR5A2 LOC100511340 VSTM2B BRD7 TAF11 AIFM1 RAB35 C7orf50 LOC100152878 GRIA4 DIP2B GRK1 FAM171A2 LOC100152428 CLDN23 DDX4
SEMA3G TMEM107 SCYL3 CNTN3 ERH SOX13 USP18 PSAPL1 EIF2AK2 SNRPC ATOSB F1RXJ3_PIG APEX2 ATG14 UCP2 ACADM GPN1 LOC100520329 CBFA2T3 NSD1 KDM6B PPP1R35 PDGFA ZC3H12D TRAFD1
JMY KIF1C LOC100512873 ST6GAL2 XRCC1 SLC60A2 SLC22A15 PDE1B SCD AMOTL2 RIMKLA UBE2L6 GMPS SMARCA4 COL9A1 DPH5 NUP205 HMOX1 GEMIN5 GRK5 NMUR2 MIR323 UTP25 VAV3 CRYM
UNC5D ERCC6 RASGRP3 P2RX7 TMEM129 AGTRAP MDFIC WDR38 PTCD3 EFL1 NGB SPNS1 WHAMM ZBTB33 GPR15LG LOC100519506 CUL5 PTH2 CNKSR3 SLC25A13 HAUS7 IL1B CACNG7 METTL4 HDDC2
NSUN4 SEMA4A LONRF1 TEP1 ALDH1L1 TGFB1 ANKRD49 RHBDD1 LOC100157391 TAPT1 SMPD2 CISD3 CCDC88A CACNA1G POLR1E KLHL32 USP21 CGRRF1 SDSL MPHOSPH8 FAM114A2 DCLK2 NDST3 BCL2L13 TP63

Term: retina
The sensory membrane that lines the eye, is composed of several layers including one containing the rods and cones, and functions as the immediate instrument of vision by receiving the image formed by the lens and converting it into chemical and nervous signals which reach the brain by way of the optic nerve.
Identifier: BTO:0001175
Parent terms: part of eye
